Cell type: Tumor‐associated macrophage (TAM), Breast, Breast Cancer
Species: Homo sapiens
Database: CellMarker 2.0
Papers: Human Tumor-Associated Macrophage and Monocyte Transcriptional Landscapes Reveal Cancer-Specific Reprogramming, Biomarkers, and Therapeutic Targets. Cancer cell 2019 (PMID 30930117) | Tumor-associated macrophages drive stromal cell-dependent collagen crosslinking and stiffening to promote breast cancer aggression. Nature materials 2020 (PMID 33257795) | Coagulation factor V is a marker of tumor-infiltrating immune cells in breast cancer. Oncoimmunology 2021 (PMID 33457104)
Tissue: Breast
Condition: Breast Cancer

Marker genes (7):
- CCL2 (C-C motif chemokine ligand 2): experiment (PMID 33457104)
- CD163 (CD163 molecule): experiment (PMID 30930117, 33257795)
- CD68 (CD68 molecule): experiment (PMID 33457104)
- IL10 (interleukin 10): experiment (PMID 33457104)
- LOX (lysyl oxidase): experiment (PMID 33257795)
- PLOD2 (procollagen-lysine,2-oxoglutarate 5-dioxygenase 2): experiment (PMID 33257795)
- SIGLEC1 (sialic acid binding Ig like lectin 1): experiment (PMID 30930117)
